# USP49

Organism: Homo sapiens
Source: miEAA, miRTarBase mature

microRNAs (27):
hsa-miR-6741-3p, hsa-miR-6890-3p, hsa-miR-6778-3p, hsa-miR-210-5p, hsa-miR-23b-5p, hsa-miR-4638-5p, hsa-miR-5088-3p, hsa-miR-3127-3p, hsa-miR-5001-3p, hsa-miR-6756-3p, hsa-miR-6738-3p, hsa-miR-6829-3p, hsa-miR-4284, hsa-miR-1913, hsa-miR-6742-3p, hsa-miR-6852-5p, hsa-miR-6791-3p, hsa-miR-1307-3p, hsa-miR-4749-3p, hsa-miR-23a-5p, hsa-miR-4727-5p, hsa-miR-6783-3p, hsa-miR-6836-3p, hsa-miR-1237-3p, hsa-miR-939-3p,
hsa-miR-1343-3p, hsa-miR-324-3p
